# DNA-binding transcription repressor activity, RNA polymerase II-specific

Organism: Saccharomyces cerevisiae S288C
Source: Gene Ontology annotations
Aspect: molecular function
Evidence codes: IBA biological aspect of ancestor; IDA direct assay; IEA electronic annotation; IGI genetic interaction; IMP mutant phenotype; IPI physical interaction; ISA sequence alignment

A DNA-binding transcription factor activity that represses or decreases the transcription of specific gene sets transcribed by RNA polymerase II.

Genes annotated directly (23):
- ASH1 (DNA-binding transcription repressor ASH1): enables, IMP PMID:11171979; IDA PMID:19841732
- CBF1 (Cbf1p): enables, IDA PMID:15302821
- CUP9 (Cup9p): enables, IBA
- ERT1 (Ert1p): enables, IMP (has input PDC1) PMID:25123508
- FKH1 (forkhead family transcription factor FKH1): enables, IDA PMID:10894548; IGI with FKH2 PMID:10894548
- GIS1 (histone demethylase GIS1): enables, IDA PMID:12799368; IMP PMID:12799368; IEA
- HMLALPHA2 (homeodomain mating type protein alpha2): enables, IBA; ISA PMID:7034964
- HMRA2 (homeodomain mating type protein a2): enables, IBA
- LEU3 (leucine-responsive transcriptional regulator LEU3): enables, IDA PMID:1439822
- MATALPHA2 (homeodomain mating type protein alpha2): enables, IDA PMID:15598821; IBA
- MCM1 (transcription factor MCM1): enables, IDA PMID:9121436
- MIG1 (transcription factor MIG1): enables, IDA PMID:7724528; IGI with CYC8 PMID:7724528; IGI with TUP1 PMID:7724528; IDA PMID:9832517; 2 more
- MIG2 (Mig2p): enables, IDA PMID:9832517; IGI with MIG1 PMID:9832517
- MIG3 (Mig3p): enables, IDA PMID:9832517; IGI with CYC8 PMID:9832517; IGI with TUP1 PMID:9832517
- NRG1 (transcriptional regulator NRG1): enables, IDA PMID:10022891; IMP PMID:10022891
- RGT1 (Rgt1p): enables, IDA PMID:24490134
- RIM101 (alkaline-responsive transcriptional regulator RIM101): enables, IDA PMID:16024810; IGI with NRG1 PMID:16024810; IMP PMID:16024810
- ROX1 (Rox1p): enables, IMP PMID:10446242
- RPH1 (Rph1p): enables, IDA PMID:10523651; IMP PMID:10523651; IEA
- SKO1 (Sko1p): enables, IDA PMID:11113177; IMP PMID:11113177; IDA PMID:1437546; IMP PMID:1437546; 4 more
- SUM1 (Sum1p): enables, IDA PMID:12832469; IMP PMID:12832469; IMP PMID:20385771
- TOS8 (Tos8p): enables, IBA
- UME6 (DNA-binding transcriptional regulator UME6): enables, IDA PMID:11081629; IDA PMID:7926768; IMP PMID:7926768

Complexes and other annotated entities (2):
- Mating-type MATalpha2-MCM1 complex: enables, IPI PMID:9121436
- Mating-type MATalpha2-MATa1 complex: enables, IPI PMID:15598821

Identifier: GO:0001227
Synonyms: RNA polymerase II transcription regulatory region sequence-specific DNA binding transcription factor activity involved in negative regulation of transcription; transcriptional repressor activity, RNA polymerase II transcription regulatory region sequence-specific DNA binding
Parent terms: is a DNA-binding transcription factor activity, RNA polymerase II-specific; is a DNA-binding transcription repressor activity
